# HSFY1 (heat shock transcription factor Y-linked 1)

Organism: Homo sapiens
Source: ChEA3 tissue library, upper GI
Content: genes co-expressed with the factor in samples of this tissue

Co-expressed genes (300):
SINHCAFP2, PCMTD1P2, RP11-44F21.4, RP11-365D9.1, RP3-405J10.5, RP11-392P7.1, RPS10P28, ATP5PDP4, MYO16, SUMO4, WFDC2, RP11-550C4.4, SLC6A8, RP11-759F5.1, DNAJC5B, RP11-163G10.4, SIDT1, NUDCD1, RP11-1109M24.7, ATF5, TXNP3, RP11-190G13.4, RP4-700A9.1, AP000619.5, LYN,
AC004556.1, FSTL4, RAX2, RP4-633I8.3, GTF2IRD1P1, CHN2, SETP20, RPL31P52, RPL35P1, RP11-277B15.1, RP11-115L11.1, MAPDA, RP11-697H10.1, RP11-543B16.1, RPEL1, AC104308.2, RP11-429A20.2, FMO9P, PAOX, NDUFA5P11, HNRNPA1P21, KCTD9P4, POMP, RP4-612C19.1, RPL36AP43,
TRIM63, TEX29, SH3RF2, RP11-681N23.1, RPL21P38, ALOX5, GJC2, POTEE, AURKC, GAPVD1, RNASET2, NAP1L4P1, SYNGR2, PRR5L, RP11-416L21.1, ZNF114, FAM135B, CTLA4, PHETA2, RP11-377D9.1, FBXL13, AC015922.5, TPSG1, RP3-419C19.2, RP11-263K19.8,
MTCO2P20, RPL5P2, RP11-524C21.1, DPPA3, AL590762.7, EIF3KP2, MBL1P, FKBP1B, MTND6P19, FANCC, RP11-685B14.3, RPS2P48, H3P12, RAMACL, UBBP1, ZSWIM3, ACTR3C, SMCO1, AC008759.1, TFF3, RP11-111H13.1, PHKG1, CMKLR2, RP11-678L1.1, ZNF682,
RP11-102M11.1, ALCAM, AC073135.8, CICP6, PKNOX1, C4orf36, FTLP5, RPL32P3, RPL30P14, AMHR2, HSP90B2P, SLC13A3, ADSL, PEX3, TM9SF3, FSAF1, LRRTM3, C1orf122, CLDN19, RP11-546M4.1, ZNF141, TNFSF11, CTB-102L5.4, PISD, GGPS1,
RPL7P41, SCGB1A1, MRPL4, ADAM7, RP11-1267H10.4, BLACE, INSR, SYCP2, RIMKLA, AC009977.1, ADORA3, YRDC, THEMIS, SLC30A8, RP11-927P21.5, STK35, ZNF486, ELF5, PCF11, ABRACL, CCL8, TGDS, RP11-278L15.6, RPL21P7, CENPS-CORT,
MRPL39, RP11-368M16.6, PA2G4P2, RAB11FIP1, DDX55, RPL12P35, AC092933.4, FRMPD4, FUT3, PRKCD, MEGF9, TRIP11, P2RX6, RP11-566K19.12, PPARG, CCKBR, RNASE1, AC022182.2, SNX20, RP11-465B22.3, BOLL, BRD7P2, ARR3, ZNRF1, RSBN1,
ZNF561, RP11-548K12.2, RPL21P40, GAGE1, AQP11, FAM43B, NASP, HSH2D, SERINC4, CHRNE, ALG6, RP11-101O6.2, FAM74A4, ZSCAN5A, MSH3, RP11-8L18.2, OMA1, RP11-124D2.7, FAM162A, GAPT, TNF, ZBED11, UPK1B, CFAP119, RP11-313J2.1,
HNRNPA1P14, CTC-563A5.4, DBIL5P2, PDE6B, TASL, CCR6, CEP70, DHRS12, CD300LB, SMIM31, TMEM39A, AC016577.1, RP11-216N21.2, RNF139, CDC20B, C22orf31, C1GALT1C1L, ZNF613, MSANTD2, RPS12P23, ADGRG5, RP11-170N16.2, SCB-64M4.1, CRACR2B, PITPNA,
RPL27AP5, NKAPD1, PSMD10P2, UQCC2, FGD2, RP11-80H18.3, CARNMT1, AC018892.9, MS4A4E, RP11-341N2.5, CD58, SPAG4, CMTR2, MRPS36P1, DNAJC16, PRR13P5, AC091493.1, RNF43, TBC1D29P, PDCD7, AC006116.20, CORT, CCR5, BFAR, GATC,
AC073900.4, SFMBT1, SRSF9, ATG10, RPL12P17, RPS6, RGS19, CNTD1, FCMR, TBX1, PABIR3, METTL2B, RPL31P49, HSD17B8, LAIR1, TREML4, CASP16P, SEC63, NUCLEOLINP1, ERLIN2, RP11-157G21.2, WDR83OS, PNPLA2, ZNF248, GREB1L,
SYTL4, GPRC5C, GPR171, ZNF683, ZNF502, MOXD1, MRPL23, RAB3IP, KRT42P, CEP76, SH2D1B, MAGEL2, PSMA2, CYRIA, SLC25A17, PHF23, WWC2, FPR1, TMEM52B, PAAF1, ELF1, RPL8P2, HAAO, WDFY4, CYTH4
